GO term: fructose biosynthetic process
Species: Xenopus tropicalis
Database: Gene Ontology annotations
Description: The chemical reactions and pathways resulting in the formation of fructose, the ketohexose arabino-2-hexulose.
Identifier: GO:0046370
Synonyms: fructose anabolism; fructose biosynthesis; fructose formation; fructose synthesis
Parent terms: is a fructose metabolic process; is a hexose biosynthetic process
Aspect: biological process
Evidence codes: IBA biological aspect of ancestor

Genes annotated directly (1):
- sord (sorbitol dehydrogenase): involved in, IBA
